Lung_Patnaik10_19genes
Homo sapiens, GeneSigDB

Table 2. Ten each of the differentially expressed microRNAs that are underexpressed or overexpressed the most (recurrence vs. no recurrence case groups)

Tissue: Lung
Study organism: Human
Platform: miRNA Array
Source paper: PMID 20028859, Table21

Genes (19):
- MIR106A (microRNA 106a)
- MIR129-1 (microRNA 129-1)
- MIR130A (microRNA 130a)
- MIR141 (microRNA 141)
- MIR15B (microRNA 15b)
- MIR16-1 (microRNA 16-1)
- MIR194-1 (microRNA 194-1)
- MIR200B (microRNA 200b)
- MIR21 (microRNA 21)
- MIR23B (microRNA 23b)
- MIR24-1 (microRNA 24-1)
- MIR27B (microRNA 27b)
- MIR30C1 (microRNA 30c-1)
- MIR585 (microRNA 585)
- MIR617 (microRNA 617)
- MIR622 (microRNA 622)
- MIR623 (microRNA 623)
- MIR631 (microRNA 631)
- MIR638 (microRNA 638)
